Disease: peptic esophagitis
Species: Danio rerio
Database: Alliance of Genome Resources disease annotations
Description: INFLAMMATION of the ESOPHAGUS that is caused by the reflux of GASTRIC JUICE with contents of the STOMACH and DUODENUM.
Identifier: DOID:13976
Synonyms: Peptic Esophagitides; peptic reflux disease; Reflux Esophagitides; Reflux Esophagitis; reflux oesophagitis
Parent terms: is a esophagitis; is a peptic ulcer disease
Evidence codes: IEA electronic annotation

Associated genes (22):
- bmp4 (bone morphogenetic protein 4): marker via orthology, IEA based on Bmp4 (Rno)
- ccl35.1 (chemokine (C-C motif) ligand 35, duplicate 1): marker via orthology, IEA based on Ccl5 (Rno)
- ccl35.2 (chemokine (C-C motif) ligand 35, duplicate 2): marker via orthology, IEA based on Ccl5 (Rno)
- cldn28 (claudin 28): marker via orthology, IEA based on Cldn4 (Rno)
- cldn30 (claudin 30): marker via orthology, IEA based on Cldn4 (Rno)
- cldn3c (claudin 3c): marker via orthology, IEA based on Cldn3 (Rno)
- cldn3d (claudin 3d): marker via orthology, IEA based on Cldn3 (Rno)
- cldna (claudin a): marker via orthology, IEA based on Cldn4 (Rno)
- cldnb (claudin b): marker via orthology, IEA based on Cldn4 (Rno)
- cldnd (claudin d): marker via orthology, IEA based on Cldn4 (Rno)
- cldne (claudin e): marker via orthology, IEA based on Cldn4 (Rno)
- cldng (claudin g): marker via orthology, IEA based on Cldn4 (Rno)
- egfra (epidermal growth factor receptor a (erythroblastic leukemia viral (v-erb-b) oncogene homolog, avian)): marker via orthology, IEA based on Egfr (Rno)
- f11r.1 (F11 receptor, tandem duplicate 1): marker via orthology, IEA based on F11r (Rno)
- f11r.2 (F11 receptor, tandem duplicate 2): marker via orthology, IEA based on F11r (Rno)
- psmb9a (proteasome 20S subunit beta 9a): marker via orthology, IEA based on Psmb9 (Rno)
- ptges (prostaglandin E synthase): marker via orthology, IEA based on Ptges (Rno)
- tjp1a (tight junction protein 1a): marker via orthology, IEA based on Tjp1 (Rno)
- tjp1b (tight junction protein 1b): marker via orthology, IEA based on Tjp1 (Rno)
- tnfa (tumor necrosis factor a (TNF superfamily, member 2)): implicated via orthology, IEA based on Tnf (Rno)
- vdra (vitamin D receptor a): implicated via orthology, IEA based on VDR (Hsa)
- vdrb (vitamin D receptor b): implicated via orthology, IEA based on VDR (Hsa)
